GO term: superoxide dismutase copper chaperone activity
Species: Candida tropicalis MYA-3404
Database: Gene Ontology annotations
Description: A copper chaperone activity that specifically delivers copper to the Cu-Zn superoxide dismutase, to activate superoxide dismutase activity.
Identifier: GO:0016532
Synonyms: superoxide dismutase copper carrier activity
Parent terms: is a copper chaperone activity
Aspect: molecular function
Evidence codes: IEA electronic annotation

Genes annotated directly (1):
- CCS1 (copper chaperone): enables, IEA
